# Cct8

Organism: Mus musculus
Source: miEAA, NPInter mature

microRNAs (3):
mmu-miR-495-3p, mmu-miR-202-5p, mmu-miR-1192
